Organism: Homo sapiens
Source: Enrichr library Rare Diseases GeneRIF ARCHS4 Predictions
Set type: genes associated with a disease
Resource: https://www.ncbi.nlm.nih.gov/gene/about-generif

Genes (200):
ACE, ACE2, ACSL5, ADAMDEC1, AGR2, AGR3, AKT1, ALDOB, AMN, ANO9, ANPEP, ANXA11, AOC1, APH1A, APOBEC1, ARHGEF16, ATP2C2, ATP8B1, B3GNT3, BAIAP2L2, BICDL2, BTNL3, BTNL8, C11orf86, C1orf115,
CANT1, CAPN1, CAPN5, CAPN9, CBLC, CCL15-CCL14, CCL25, CDC42BPG, CDC42EP5, CDH17, CDHR2, CDHR5, CDX1, CDX2, CEACAM5, CEP170B, CES2, CGN, CHMP4B, CHP2, CLCA1, CLCA4, CLDN23, CLDN3, CLDN4,
CLDN7, CLRN3, CNNM4, CORO1B, CPO, CPT1A, CTNND1, CYP4F12, DEFA5, DEFA6, DGAT1, DHRS11, DMBT1, DNM2, DPEP1, ELF3, ELMO3, ENPEP, ENTPD8, EPCAM, EPS8L2, EPS8L3, ERBB3, ERGIC1, ESRRA,
FABP1, FABP2, FABP6, FAM120A, FAM3D, FCGBP, FUT3, FXYD3, GAK, GBA3, GMDS, GNA11, GNB2, GPA33, GUCA2A, GUCA2B, GUCY2C, HHLA2, HNF4G, HSD11B2, IGHA2, INF2, ISX, ITLN1, ITLN2,
JUP, KLF5, KRT20, LAD1, LASP1, LGALS4, LRP10, LRRC66, MALL, MAOA, MAPKAPK2, MEP1A, MEP1B, MGAM, MGAT4B, MICALL2, MINK1, MISP, MOGAT2, MST1R, MTMR11, MUC13, MUC17, MUC3A, MVP,
MYH14, MYO15B, MYO1A, MYO1D, MYO5B, MYO7B, NBL1, NEURL1B, NHERF4, NHSL3, NUCB1, OLFM4, PHGR1, PIGR, PKP3, PLA2G2A, PLCB3, PLS1, PLXNB2, POF1B, PPP1R14D, PRAP1, PRR15, PRR15L, PRSS8,
PTPRH, RBP2, REG3A, REG4, RETNLB, SACK1E, SDCBP2, SDF4, SEC16A, SELENOP, SERINC2, SI, SLC10A2, SLC13A2, SLC23A1, SLC26A3, SLC39A5, SLC44A4, SLC51B, SLC5A1, SLC6A19, SLC9A3, SPINK4, SPINT1, ST14,
ST6GALNAC1, TEP1, TFF3, TJP3, TM4SF20, TM9SF3, TMBIM1, TMC4, TMEM127, TMEM238L, TMEM253, TMEM54, TMIGD1, TSPAN1, TSPAN8, UGT2B17, UPF1, USH1C, VDR, VIL1, VILL, VIPR1, XPNPEP2, ZDHHC5, ZG16

Gene set: Goblet cell carcinoma
